nitric-oxide synthase complex (GO:1903958)
Homo sapiens, miEAA, GO Annotations indirect mature

microRNAs (52):
hsa-miR-100-5p, hsa-miR-1226-3p, hsa-miR-140-3p, hsa-miR-155-5p, hsa-miR-218-5p, hsa-miR-28-3p, hsa-miR-30b-5p, hsa-miR-3148, hsa-miR-34a-5p, hsa-miR-34b-3p, hsa-miR-3663-5p, hsa-miR-3688-3p, hsa-miR-378a-3p, hsa-miR-4279, hsa-miR-4423-5p, hsa-miR-4428, hsa-miR-4434, hsa-miR-4516, hsa-miR-4659a-3p, hsa-miR-4659b-3p, hsa-miR-4668-5p, hsa-miR-4691-5p, hsa-miR-4694-3p, hsa-miR-4699-3p, hsa-miR-4781-3p,
hsa-miR-484, hsa-miR-5003-3p, hsa-miR-544a, hsa-miR-548a-3p, hsa-miR-548ar-3p, hsa-miR-548az-3p, hsa-miR-548e-3p, hsa-miR-548f-3p, hsa-miR-5582-3p, hsa-miR-5703, hsa-miR-6071, hsa-miR-6124, hsa-miR-6131, hsa-miR-627-3p, hsa-miR-6501-5p, hsa-miR-6738-3p, hsa-miR-6782-5p, hsa-miR-6792-3p, hsa-miR-6828-3p, hsa-miR-6847-3p, hsa-miR-6875-3p, hsa-miR-744-3p, hsa-miR-744-5p, hsa-miR-767-3p, hsa-miR-92a-3p,
hsa-miR-942-5p, hsa-miR-98-5p
